# GRP78-IN-3

Organism: Homo sapiens
Source: Probes & Drugs

Targets (4):
- HSPA2 (heat shock protein family A (Hsp70) member 2): biochemical pActivity 4.86
- HSPA5 (heat shock protein family A (Hsp70) member 5): biochemical pActivity 6.6; cellular pActivity 6.23
- HSPA8 (heat shock protein family A (Hsp70) member 8): biochemical pActivity 4.36
- HSPA9 (heat shock protein family A (Hsp70) member 9): biochemical pActivity 5.37
